Organism: Homo sapiens
Source: miEAA, miRTarBase mature

microRNAs (2):
- hsa-miR-30a-5p
- hsa-miR-92b-3p

microRNA set: PYCR2
